Organism: Homo sapiens
Source: ChEA3 tissue library, heart
Content: genes co-expressed with the factor in samples of this tissue

Co-expressed genes (300):
IFT70B, ZNF322, CTD-2331H12.8, PARG, ZNF137P, SLC30A5, IQCH, EXO5, MRPS31P4, PRIM2, FUT4, ALX3, UBXN8, CASP8AP2, KLRA1P, RP11-27I1.4, FAM91A1, RP11-453E17.3, RP11-611O2.3, ZNF518A, ZNF550, CSNK1G1, NBPF3, CTD-2116N17.1, DNAAF4,
ZNF267, RP11-113D6.10, STRIP1, IQUB, GPR61, RAB40A, ZFAT, TSTD3P, ZNF718, SCAMP1, PDXDC1, PCED1B, ZNF845, BRI3BP, FAM187A, POLR1E, WDR89, YTHDF3, RP11-727A23.1, SLC50A1, ADAM21, CIBAR1, CTD-2666L21.1, ZCCHC18, FAM86EP,
FAM86HP, FAM86B3P, ERMAP, ZNF337, PARGP1, ELOA, LA16C-306E5.2, FSIP1, TRIM17, CD27, AMZ1, HSPA14, ROCK1, ZNF512, OBI1, PDXDC2P, ZNF23, SMURF2P1, ANOS2P, SYNJ2BP-COX16, ZC3H10, ALG1L2, TLCD4-RWDD3, RP11-206L10.8, SORD2P,
DNAAF19, IQANK1, UCHL3, JRK, RPS4XP16, SEC22B, PGA4, ZSCAN32, RPSAP41, FAM231D, AC092835.2, ZNF883, AF011889.5, BBS12, AC010547.9, RIOX1, BAGE2, RP3-454G6.2, KDM8, ARMH1, ACMSD, CSNK2A3, NT5C1B, TZMP1, PDPK2P,
ANKRD18CP, RP11-96L14.7, TBC1D26, ZNF57, IFT70A, BMS1P4, STPG4, H1-12P, PRPF18, GS1-259H13.13, OR2C3, AC025335.1, H3-7, BPI, VDAC1P8, RP11-611L7.2, PIGBOS1, ERCC8, C5orf34, AC093642.5, RP11-553K23.2, SENP8, TMED6, RP11-467J12.4, ZBTB45P1,
CENPBD1P, HSD17B6, ERLEC1P1, RP11-295P9.13, CICP16, PLGLB2, RP11-345P4.6, RCL1, PFN1P6, C3orf80, FBXW10B, LRRC74BNL, SAXO2, ENO4, CLUHP3, VPS11, DGCR5, PSCA, GLUD1P3, MS4A15, RPL23AP53, RP11-55J15.2, TRGV3, ADH6, H2BP1,
KDM4D, ATE1OSP, TPTE2P6, SERHL2, RP4-777O23.3, ATP2C2, RPL23AP2, FAM86FP, PPIEL, LRRC37BP1, RPS9P1, ATP6AP1L, RP11-495P10.10, PTCHD3P1, CFAP47, BMS1P2, RP11-50E11.2, MGAT2, ALG10, RNASE7, TEX21P, SERGEF, GS1-114I9.3, GLUD1P2, CT62,
RP11-848P1.9, ANKRD20A7P, GFOD3P, LINC00674, ZNF433, CTC-281F24.5, KRTAP5-11, LMO7DN, LINC03124, ZBTB32, MEI4, SLC12A5, KIZ, MIPEPP3, RPL23AP87, C10orf143, SEPTIN14P19, TMEM102, EEF1DP7, SUGT1P3, FAM91A3P, GPN1, C1QTNF3-AMACR, RP11-343C2.9, SUGT1P1,
WEE2, H3P4, ZNF286B, DMBT1, HAPSTR1, GNRHR, BMS1P22, KCNE2, AC093724.2, RP11-795F19.5, ENPP7P4, NUPR2, AC007389.1, RAET1G, MLEC, RP11-65B7.2, AC108938.5, BMS1P7, ULK4P2, INCA1, AGAP10P, DEFB109D, TAOK1, ATP6V0D2, FLVCR2,
UGT2A3, ZBTB45P2, RP3-465N24.5, RP3-461F17.3, DPYS, GOLGA8M, ZNF705EP, TMEM191A, RP11-123K3.4, RP11-403I13.4, RBBP4P2, TPH1, PPP1R2, ALKBH6, ACKR5, BMS1, UGT2B7, CD99P1, RP1, CH17-478G19.2, C20orf204, RP4-614O4.11, ANKRD18DP, KRT18P34, SLC25A1P5,
CCDC192, RP11-145E5.5, C4BPA, AC213203.1, BEST4, PZP2P, RP11-834C11.7, SCGB1A1, AC016582.2, AC243587.1, HMGN2P5, AC009120.3, CTD-2547E10.6, SLC25A51, AC010642.2, HSD3BP5, RP11-274B21.13, NFATC3, ZNRF2P2, OR2A1, CEP164P1, AC027682.1, RP11-369J21.13, RP11-17M15.2, RPS21P4,
NUS1P2, FABP7, RP11-23J9.6, INHCAP, SPTLC1P1, OR8T1P, ATP13A4, MISFA, GHRL, ENPP7P1, SRP54-AS1, PKD1L3, TMEM191B, DFFBP1, ZNF705A, KRTAP5-2, TAS2R12P, HCAR3, KRT13, PFN1P3, RP11-108M9.5, HNRNPCP2, TPTE2P2, NKAPP1, RP11-551L14.8

Transcription factor: ZNF816 (zinc finger protein 816)
